# positive regulation of necrotic cell death (GO:0010940)

Organism: Caenorhabditis elegans
Source: WormEnrichr library Coexpression Predicted GO Biological Process 2018
Set type: genes predicted for the term from their co-expression with genes already linked to it

Genes (200):
twnk-1, twk-43, grk-2, unc-79, mec-1, ubc-21, slo-2, ceh-14, tyra-3, unc-7, acy-2, cal-4, lgc-50, cfi-1, lad-2, lgc-39, glr-5, eat-6, klu-1, ubc-17, nlg-1, F54C9.7, qui-1, ccb-1, tbc-8,
K09E9.4, glr-3, nhr-3, gar-2, unc-43, unc-103, unc-44, glr-1, trp-2, jph-1, unc-31, tom-1, scd-2, cab-1, madf-9, ceh-18, cmk-1, dlk-1, jnk-1, dat-1, aex-3, feh-1, olrn-1, tpa-1, syg-1,
aex-6, sad-1, dkf-2, nlp-14, nhr-6, mec-4, egl-19, ncx-4, mca-3, slo-1, gpa-7, unc-51, dop-3, unc-41, cpna-4, sma-9, unc-14, aat-5, unc-49, gpa-3, dyn-1, madd-4, mef-2, unc-104, kin-1,
unc-9, gpb-1, marc-5, dop-5, unc-18, F21D12.3, ptl-1, lron-14, bug-1, cho-1, unc-73, snt-1, npr-3, egl-8, sng-1, dop-1, egl-21, pde-1, syd-1, daf-37, M03C11.1, zfh-2, gpcp-1, unc-36, gnrr-4,
kcc-2, nkb-1, cha-1, snt-3, unc-80, pde-4, egl-4, pdfr-1, vhp-1, che-12, unc-17, lgc-56, hif-1, B0198.3, hda-4, cca-1, ptp-3, mgl-2, plc-1, frm-3, sta-1, dgk-1, npr-28, mec-18, trk-1,
unc-64, flp-18, pde-6, glc-3, clp-4, kin-36, clip-1, gbb-1, npr-16, egl-2, kin-29, twk-17, ckr-2, unc-10, tbc-16, tub-2, snt-4, hlh-30, gbb-2, gcy-28, F10E7.9, pck-1, egl-3, pkc-1, dop-2,
amt-3, tax-6, plx-2, trp-1, exc-7, sem-4, tag-180, unc-53, avr-14, snf-11, sol-1, unc-25, acy-1, cccp-1, nca-2, cpna-5, camt-1, kin-2, unc-16, unc-13, unc-2, egl-36, abts-3, saeg-1, dyc-1,
flp-9, lgc-46, tmc-1, rbf-1, flp-1, cdka-1, pde-3, ceh-24, eat-4, unc-77, lgc-58, mgl-3, egl-10, rga-6, rab-3, unc-58, lin-14, rimb-1, twk-39, gar-1, unc-47, daf-5, ida-1, sbt-1, nep-2
